GO term: silver ion transmembrane transport
Species: Escherichia coli K-12
Database: Gene Ontology annotations
Description: The directed movement of silver (Ag+) ions across a membrane.
Identifier: GO:1902601
Parent terms: is a silver ion transport; is a monoatomic cation transmembrane transport
Aspect: biological process
Evidence codes: IMP mutant phenotype; NAS non-traceable author statement

Genes annotated directly (5):
- copA (Cu(+) exporting P-type ATPase;soluble Cu(+) chaperone): acts upstream of or within, IMP PMID:12832075
- cusA (copper/silver export system RND permease): involved in, NAS PMID:12813074
- cusB (copper/silver export system membrane fusion protein): involved in, NAS PMID:12813074
- cusC (copper/silver export system outer membrane channel): involved in, NAS PMID:12813074
- cusF (copper/silver export system periplasmic binding protein): involved in, NAS PMID:12813074

Complexes and other annotated entities (1):
- Cus cation efflux complex: involved in, NAS PMID:12813074
